hexadecanoyl-CoA
Homo sapiens, Harmonizome dataset HMDB Metabolites of Enzymes

Link: http://www.hmdb.ca/metabolites/HMDB59623
Set type: metabolite
Association: protein-metabolite associations by manual literature curation
Measurement: association by literature curation

Genes (59):
ACADL, ACADM, ACADVL, ACOT1, ACOT2, ACOT4, ACOT7, ACOX1, ACOX3, ACSBG1, ACSBG2, ACSL1, ACSL3, ACSL4, ACSL5, ACSL6, AWAT2, BAAT, CPT1A, CPT1B, CPT1C, CPT2, DGAT1, ELOVL6, FAR1,
FAR2, MECR, PIGW, PPT1, PPT2, SPTLC1, SPTLC2, SPTLC3, THEM4, THEM5, ZDHHC1, ZDHHC11, ZDHHC11B, ZDHHC12, ZDHHC13, ZDHHC14, ZDHHC15, ZDHHC16, ZDHHC17, ZDHHC18, ZDHHC19, ZDHHC2, ZDHHC20, ZDHHC21, ZDHHC22,
ZDHHC23, ZDHHC24, ZDHHC3, ZDHHC4, ZDHHC5, ZDHHC6, ZDHHC7, ZDHHC8, ZDHHC9
